'de novo' NAD biosynthetic process (GO:0034627)
Mus musculus, miEAA, GO Annotations indirect mature

microRNAs (6):
mmu-miR-369-3p mmu-miR-344e-3p mmu-miR-410-3p mmu-miR-344d-3p mmu-miR-374b-5p mmu-miR-3572-3p
